# Asymptomatic hyperammonemia

Organism: Homo sapiens
Source: Human Phenotype Ontology gene annotations

An increased concentration of ammonia in the blood not associated with symptoms such as encephalopathy.

Genes with this phenotype in their diseases (1):
- GLUD1 (glutamate dehydrogenase 1): Hyperinsulinism-hyperammonemia syndrome (ORPHA:35878, very frequent); hyperinsulinism-hyperammonemia syndrome (OMIM:606762, 5/5)

Identifier: HP:0008162
Synonyms: Hyperammonemia, asymptomatic
Parent terms: is a Hyperammonemia
